Organism: Danio rerio
Source: ZFIN single-gene phenotypes, by affected structure or process
Aspect: biological process

Genes whose perturbation gives this phenotype (2):
- imo: (arrested) imo<t30312/t30312> ZDB-PUB-110602-17
- sycp1 (synaptonemal complex protein 1): (arrested) sycp1<t32228/t32228> ZDB-PUB-110602-17

Phenotype: zygotene
The cell cycle phase which follows leptotene during prophase I of meiosis, and during which each chromosome pairs with its homolog; the two become aligned and crossing over may occur.
Identifier: GO:0000238
Parent terms: is a meiosis I cell cycle phase; part of meiotic prophase I
